PMC3040305-10585 2010 9367 MOESM1 ESM.xls-Suppl Table S3 - TranscriptVenn-ST Down
Homo sapiens, Enrichr library Rummagene signatures

Study: PMC3040305
Set type: gene sets mined from supplementary tables of open-access papers
Resource: https://rummagene.com/

Labelled down (92):
BCAS1, PSCA, CEACAM5, SLC25A10, FNBP1, PRSS8, SULT1A1, TSPAN8, POC1A, TAOK3, WDR17, LRP5, TREM1, MBOAT1, CCDC57, ECHDC2, QTGAL, INO80B, ENTPD6, SLC4A8, SREBF1, PIK3R3, TMTC2, PSG1, ABCA2,
ASPH, GSE1, APOL1, TMEM205, ADAM28, APOL3, ELOVL7, MAP3K6, CORO2A, FAM107B, MLKL, SLC40A1, ETV6, RAB27B, CAMK2N1, ALDH5A1, PSG6, SULT1A3, PSG3, PSG9, HIF3A, BLNK, SOX13, CSF2RA, SNCG,
MTSS2, EPS8L1, GALNT6, EMP1, TTC39A, NIPAL3, TMC6, GALM, BCAM, CEACAM7, DDI2, CEACAM6, ALDH3B2, MPZL3, APOL4, KHDC1, APOL2, TMCO4, SDR16C5, EHD4, SYTL5, USP53, MANSC1, LNX1, WFDC10A,
PSG7, PSG8, SRD5A3, FYB1, WFDC10B, KHDC1L, PHLDA2, CEACAM1, SULT1A4, PPL, ENPP4, TMC8, SULT1A2, SP3, PSG4, PIK3C2B, ACP6
